iModulon: Fatty Acid iModulon
Species: Pseudomonas syringae pv. tomato DC3000
Database: iModulonDB, dataset modulome
Regulator: PsrA
Function: psrA, fadAB, etfAB, genes with multiple drug resistance domains
Category: Metabolism
Overlap with the known regulon: precision 30%, recall 73%
Method: independent component analysis of an RNA expression compendium
Expression variance explained: 1.45%

Member genes:
- PSPTO_0312: DUF962 domain-containing protein [Function unknown]
- PSPTO_0500: acyl-CoA dehydrogenase C-terminal domain-containing protein [Energy production and conversion]
- PSPTO_0506: acyl-CoA dehydrogenase C-terminal domain-containing protein [Energy production and conversion]
- PSPTO_1330: glycosyltransferase [Cell wall/membrane/envelope biogenesis]
- PSPTO_1331: CatB-related O-acetyltransferase [Function unknown]
- PSPTO_1771: DUF1127 domain-containing protein [Function unknown]
- PSPTO_RS09640: hypothetical protein
- PSPTO_2184: electron transfer flavoprotein-ubiquinone oxidoreductase [Energy production and conversion]
- etfB-2 (PSPTO_2185): electron transfer flavoprotein subunit beta/FixA family protein [Energy production and conversion]
- etfA-2 (PSPTO_2186): electron transfer flavoprotein subunit alpha [Energy production and conversion]
- PSPTO_2193: START domain-containing protein [Lipid transport and metabolism]
- PSPTO_2217: alpha/beta hydrolase [Lipid transport and metabolism]
- PSPTO_2218: alpha/beta hydrolase [Function unknown]
- PSPTO_RS11695: thioesterase family protein [Lipid transport and metabolism]
- PSPTO_2725: SCP2 sterol-binding domain-containing protein [Lipid transport and metabolism]
- PSPTO_2726: histidine phosphatase family protein [Carbohydrate transport and metabolism]
- PSPTO_2945: MarR family transcriptional regulator [Transcription]
- PSPTO_3417: hypothetical protein
- psrA (PSPTO_3508): TetR family transcriptional regulator [Transcription]
- fadA (PSPTO_3516): acetyl-CoA C-acyltransferase FadA [Lipid transport and metabolism]
- fadB (PSPTO_3517): fatty acid oxidation complex subunit alpha FadB [Lipid transport and metabolism]
- xdhA (PSPTO_3660): xanthine dehydrogenase small subunit [Energy production and conversion]
- PSPTO_3748: HlyD family efflux transporter periplasmic adaptor subunit [Defense mechanisms]
- PSPTO_3749: MarR family transcriptional regulator [Transcription]
- glpD (PSPTO_4170): glycerol-3-phosphate dehydrogenase [Energy production and conversion]
- PSPTO_4302: TetR family transcriptional regulator [Transcription]
- mdcA (PSPTO_5087): malonate decarboxylase subunit alpha [Lipid transport and metabolism]
